Organism: Homo sapiens
Source: miEAA, GO Annotations indirect mature

microRNAs (303):
hsa-miR-1-3p hsa-miR-101-3p hsa-miR-101-5p hsa-miR-103a-3p hsa-miR-106b-5p hsa-miR-107 hsa-miR-1178-5p hsa-miR-1183 hsa-miR-1207-3p hsa-miR-1207-5p hsa-miR-122-5p hsa-miR-122b-3p hsa-miR-1238-3p hsa-miR-124-3p hsa-miR-1251-3p hsa-miR-1276 hsa-miR-1277-5p hsa-miR-128-3p hsa-miR-129-5p hsa-miR-132-3p hsa-miR-133a-3p hsa-miR-133b hsa-miR-1343-5p hsa-miR-136-3p hsa-miR-136-5p
hsa-miR-137-3p hsa-miR-142-3p hsa-miR-142-5p hsa-miR-144-3p hsa-miR-145-5p hsa-miR-146a-5p hsa-miR-155-5p hsa-miR-16-1-3p hsa-miR-16-5p hsa-miR-181a-5p hsa-miR-181b-5p hsa-miR-181c-5p hsa-miR-181d-5p hsa-miR-1827 hsa-miR-183-3p hsa-miR-183-5p hsa-miR-185-5p hsa-miR-18a-5p hsa-miR-18b-5p hsa-miR-1910-3p hsa-miR-194-5p hsa-miR-195-5p hsa-miR-1976 hsa-miR-200c-5p hsa-miR-204-5p
hsa-miR-20a-3p hsa-miR-21-3p hsa-miR-2110 hsa-miR-2115-3p hsa-miR-214-3p hsa-miR-216a-5p hsa-miR-219a-2-3p hsa-miR-219b-3p hsa-miR-221-3p hsa-miR-223-5p hsa-miR-224-5p hsa-miR-2467-3p hsa-miR-26b-5p hsa-miR-297 hsa-miR-29a-3p hsa-miR-29b-3p hsa-miR-29c-3p hsa-miR-300 hsa-miR-302a-5p hsa-miR-3074-5p hsa-miR-30a-5p hsa-miR-30c-5p hsa-miR-31-3p hsa-miR-3116 hsa-miR-3120-3p
hsa-miR-3150a-3p hsa-miR-3152-5p hsa-miR-3160-3p hsa-miR-3175 hsa-miR-3178 hsa-miR-3185 hsa-miR-3191-3p hsa-miR-32-5p hsa-miR-3202 hsa-miR-320a-3p hsa-miR-320e hsa-miR-329-3p hsa-miR-330-3p hsa-miR-34a-5p hsa-miR-361-3p hsa-miR-361-5p hsa-miR-3612 hsa-miR-3614-5p hsa-miR-3615 hsa-miR-3619-5p hsa-miR-362-3p hsa-miR-3622b-5p hsa-miR-3646 hsa-miR-365a-3p hsa-miR-365b-3p
hsa-miR-3662 hsa-miR-3665 hsa-miR-3679-3p hsa-miR-3686 hsa-miR-3688-5p hsa-miR-369-3p hsa-miR-3690 hsa-miR-370-3p hsa-miR-3714 hsa-miR-371a-5p hsa-miR-374a-3p hsa-miR-374a-5p hsa-miR-374b-5p hsa-miR-374c-5p hsa-miR-375-3p hsa-miR-376c-3p hsa-miR-377-5p hsa-miR-378a-3p hsa-miR-381-3p hsa-miR-382-3p hsa-miR-383-5p hsa-miR-3914 hsa-miR-3924 hsa-miR-3925-3p hsa-miR-3929
hsa-miR-3934-5p hsa-miR-3941 hsa-miR-3976 hsa-miR-425-3p hsa-miR-4254 hsa-miR-4257 hsa-miR-4258 hsa-miR-4260 hsa-miR-4262 hsa-miR-4276 hsa-miR-4279 hsa-miR-4284 hsa-miR-4286 hsa-miR-4289 hsa-miR-4291 hsa-miR-4302 hsa-miR-4307 hsa-miR-4311 hsa-miR-4423-3p hsa-miR-4423-5p hsa-miR-4433a-3p hsa-miR-4452 hsa-miR-4455 hsa-miR-4477a hsa-miR-4478
hsa-miR-448 hsa-miR-4487 hsa-miR-4496 hsa-miR-450a-2-3p hsa-miR-4519 hsa-miR-452-3p hsa-miR-4530 hsa-miR-4533 hsa-miR-455-3p hsa-miR-4639-3p hsa-miR-4643 hsa-miR-4649-3p hsa-miR-466 hsa-miR-4672 hsa-miR-4691-5p hsa-miR-4694-5p hsa-miR-4695-5p hsa-miR-4707-3p hsa-miR-4711-3p hsa-miR-4720-3p hsa-miR-4722-5p hsa-miR-4729 hsa-miR-4735-3p hsa-miR-4736 hsa-miR-4763-3p
hsa-miR-4763-5p hsa-miR-4768-3p hsa-miR-4768-5p hsa-miR-4773 hsa-miR-4774-3p hsa-miR-4781-3p hsa-miR-4789-3p hsa-miR-4793-5p hsa-miR-483-3p hsa-miR-483-5p hsa-miR-484 hsa-miR-485-5p hsa-miR-486-5p hsa-miR-488-3p hsa-miR-5008-5p hsa-miR-5011-5p hsa-miR-502-5p hsa-miR-5088-3p hsa-miR-511-3p hsa-miR-5195-3p hsa-miR-5196-3p hsa-miR-542-3p hsa-miR-548as-3p hsa-miR-548e-5p hsa-miR-548g-3p
hsa-miR-550a-3p hsa-miR-5572 hsa-miR-558 hsa-miR-5587-5p hsa-miR-567 hsa-miR-5689 hsa-miR-5690 hsa-miR-5692b hsa-miR-5692c hsa-miR-570-3p hsa-miR-5700 hsa-miR-574-3p hsa-miR-574-5p hsa-miR-576-5p hsa-miR-582-5p hsa-miR-583 hsa-miR-586 hsa-miR-603 hsa-miR-605-3p hsa-miR-605-5p hsa-miR-6077 hsa-miR-608 hsa-miR-6081 hsa-miR-6086 hsa-miR-6124
hsa-miR-6131 hsa-miR-6165 hsa-miR-624-3p hsa-miR-6499-3p hsa-miR-650 hsa-miR-6500-3p hsa-miR-6501-5p hsa-miR-6504-3p hsa-miR-651-3p hsa-miR-6511a-5p hsa-miR-6513-3p hsa-miR-6514-3p hsa-miR-6516-5p hsa-miR-652-3p hsa-miR-655-3p hsa-miR-662 hsa-miR-664a-3p hsa-miR-665 hsa-miR-670-3p hsa-miR-6717-5p hsa-miR-6731-5p hsa-miR-6733-3p hsa-miR-6746-5p hsa-miR-6749-3p hsa-miR-6763-5p
hsa-miR-6777-3p hsa-miR-6778-3p hsa-miR-6791-3p hsa-miR-6792-3p hsa-miR-6805-5p hsa-miR-6807-5p hsa-miR-6808-5p hsa-miR-6810-5p hsa-miR-6825-5p hsa-miR-6829-3p hsa-miR-6833-3p hsa-miR-6836-3p hsa-miR-6846-5p hsa-miR-6848-5p hsa-miR-6851-3p hsa-miR-6857-5p hsa-miR-6867-5p hsa-miR-6870-3p hsa-miR-6873-3p hsa-miR-6880-5p hsa-miR-6884-5p hsa-miR-6886-3p hsa-miR-6890-3p hsa-miR-6893-3p hsa-miR-6893-5p
hsa-miR-6894-3p hsa-miR-6894-5p hsa-miR-7112-3p hsa-miR-7150 hsa-miR-7152-5p hsa-miR-7154-3p hsa-miR-7160-5p hsa-miR-7162-3p hsa-miR-744-3p hsa-miR-761 hsa-miR-765 hsa-miR-766-5p hsa-miR-769-5p hsa-miR-7847-3p hsa-miR-7854-3p hsa-miR-8053 hsa-miR-8060 hsa-miR-8069 hsa-miR-8085 hsa-miR-8485 hsa-miR-885-5p hsa-miR-892b hsa-miR-922 hsa-miR-92a-3p hsa-miR-93-3p
hsa-miR-939-5p hsa-miR-940 hsa-miR-98-5p

microRNA set: thioesterase binding (GO:0031996)
